Organism: Canis lupus familiaris
Source: Gene Ontology annotations
Aspect: biological process
Evidence codes: IEA electronic annotation

Genes annotated directly (1):
- RIPK1 (receptor interacting serine/threonine kinase 1): involved in, IEA

Further genes annotated to more specific terms (2):
- RIPK3 (receptor interacting serine/threonine kinase 3)
- ZBP1 (Z-DNA binding protein 1)

GO term: positive regulation of programmed necrotic cell death
Any process that increases the frequency, rate or extent of programmed necrotic cell death.
Identifier: GO:0062100
Parent terms: is a positive regulation of programmed cell death; is a regulation of programmed necrotic cell death
Regulates: positively regulates programmed necrotic cell death
Child terms with annotated genes: positive regulation of necroptotic process (3)
